Factor: TRPS1 (transcriptional repressor GATA binding 1) (part 3 of 14)
Species: Homo sapiens
Database: GTRD 20.06
Method: at least one ChIP-seq meta-cluster of the factor in the promoter, -1000 to +100 bp from the transcription start site

Bound genes, continued:
BAIAP2L1, BAIAP2L2, BAIAP3, BAK1, BAMBI, BANCR, BANF1, BANF2, BANK1, BANP, BAP1, BARD1, BARHL1, BARHL2, BARX1, BARX2, BASP1, BASP1-AS1, BATF, BATF2, BATF3, BAX, BAZ1A, BAZ1A-AS1, BAZ1B,
BAZ2A, BAZ2B, BAZ2B-AS1, BBC3, BBIP1, BBLN, BBLNP1, BBOF1, BBS1, BBS10, BBS12, BBS2, BBS4, BBS5, BBS7, BBS7-DT, BBS9, BBX, BCAM, BCAN, BCAN-AS2, BCAP29, BCAP31, BCAR1, BCAR1P1,
BCAR3, BCAR4, BCAS1, BCAS2, BCAS3, BCAS4, BCAT1, BCAT2, BCCIP, BCDIN3D, BCDIN3D-AS1, BCKDHA, BCKDHB, BCKDK, BCL10, BCL11A, BCL11B, BCL2, BCL2L1, BCL2L1-AS1, BCL2L10, BCL2L11, BCL2L12, BCL2L13, BCL2L14,
BCL2L15, BCL2L2, BCL2L2-PABPN1, BCL3, BCL6, BCL6B, BCL7A, BCL7B, BCL7C, BCL9, BCL9L, BCLAF1, BCLAF3, BCO1, BCO2, BCOR, BCORL1, BCR, BCRP2, BCRP3, BCRP4, BCRP8, BCS1L, BCYRN1, BDH1,
BDH2, BDKRB1, BDKRB2, BDNF, BDNF-AS, BDP1, BEAN1, BEAN1-AS1, BECN1, BECN2, BEGAIN, BEND2, BEND3, BEND4, BEND5, BEND6, BEND7, BEST1, BEST2, BEST3, BEST4, BET1, BET1L, BEX1, BEX2,
BEX3, BEX4, BEX5, BFAR, BFSP1, BFSP2, BFSP2-AS1, BGLAP, BGN, BHLHA15, BHLHA9, BHLHE22-AS1, BHLHE23, BHLHE40, BHLHE40-AS1, BHLHE41, BHMT, BHMT2, BICC1, BICD1, BICD1-AS1, BICD2, BICDL1, BICDL2, BICRA,
BICRA-AS2, BICRAL, BID, BIK, BIN1, BIN2, BIN3, BIRC2, BIRC3, BIRC5, BIRC6, BIRC6-AS2, BIRC7, BISPR, BIVM, BIVM-ERCC5, BKGD, BLACAT1, BLACE, BLCAP, BLID, BLK, BLM, BLMH, BLNK,
BLOC1S1, BLOC1S2, BLOC1S3, BLOC1S4, BLOC1S5, BLOC1S5-TXNDC5, BLOC1S6, BLTP1, BLTP2, BLTP3A, BLTP3B, BLTP3B-DT, BLVRA, BLVRB, BLVRBP1, BLZF1, BMAL1, BMAL2, BMERB1, BMF, BMI1, BMI1P1, BMP1, BMP2, BMP2K,
BMP2K-DT, BMP2KL, BMP3, BMP4, BMP6, BMP7, BMP8A, BMP8B, BMPER, BMPR1A, BMPR1AP1, BMPR1B, BMPR2, BMS1, BMS1P1, BMS1P10, BMS1P17, BMS1P22, BMS1P4, BMS1P4-AGAP5, BMX, BNC1, BNC2, BNC2-AS1, BNIP1,
BNIP2, BNIP3, BNIP3L, BNIP3P1, BNIP3P11, BNIP3P16, BNIP3P18, BNIP3P40, BNIP3P42, BNIP3P45, BNIP3P8, BNIP3P9, BNIPL, BOC, BOD1, BOD1L1, BOK, BOLA1, BOLA2B, BOLA2P2, BOLA2P3, BOLA3, BOLA3-DT, BOLL, BOP1,
BORA, BORCS5, BORCS6, BORCS7, BORCS8, BPESC1, BPGM, BPHL, BPIFA2, BPIFA3, BPIFA4P, BPIFB1, BPIFB2, BPIFB3, BPIFB4, BPIFB5P, BPIFB6, BPIFB9P, BPIFC, BPNT1, BPNT2, BPNT2P1, BPTF, BPTFP1, BRAF,
BRAFP1, BRAP, BRAT1, BRCA1, BRCA2, BRCC3, BRCC3P1, BRD1, BRD10, BRD2, BRD3, BRD3OS, BRD4, BRD7, BRD7P1, BRD7P2, BRD7P5, BRD8, BRD9, BRD9P1, BRDT, BRF1, BRF2, BRI3, BRI3BP,
BRI3BPP1, BRI3P2, BRICD5, BRINP1, BRINP2, BRINP3, BRINP3-DT, BRIP1, BRIX1, BRIX1P1, BRK1, BRME1, BRMS1, BRMS1L, BROX, BRPF1, BRPF3, BRS3, BRSK1, BRSK2, BRWD1, BRWD1P3, BRWD3, BSCL2, BSDC1,
BSG, BSN, BSN-DT, BSND, BSPRY, BST1, BST2, BSX, BTAF1, BTBD1, BTBD10, BTBD16, BTBD18, BTBD19, BTBD2, BTBD3, BTBD6, BTBD7, BTBD8, BTBD9, BTBD9-AS1, BTC, BTD, BTF3, BTF3L4,
BTF3P14, BTG1, BTG2, BTG2-DT, BTG3, BTG3-AS1, BTG4, BTK, BTN1A1, BTN2A1, BTN2A2, BTN2A3P, BTN3A1, BTN3A2, BTN3A3, BTNL12P, BTNL8, BTNL9, BTRC, BUB1, BUB1B, BUB3, BUD13, BUD13-DT, BUD23,
BUD31, BX005019.1, BX072579.1, BX072579.2, BX255925.1, BX284656.1, BX284656.2, BX284668.6, BX322557.1, BX322559.1, BX323046.1, BX470209.1, BX470209.2, BX539320.1, BX640514.1, BX640515.1, BX649601.1, BX890604.1, BX927359.1, BYSL, BZW1, BZW1-AS1, BZW2, C10orf105, C10orf143,
C10orf53, C10orf55, C10orf67, C10orf67-AS1, C10orf71, C10orf88, C10orf88B, C10orf90, C10orf95, C10orf95-AS1, C11orf21, C11orf24, C11orf52, C11orf58, C11orf65, C11orf68, C11orf71, C11orf86, C11orf91, C11orf96, C11orf97, C11orf98, C12orf42, C12orf42-AS1, C12orf43,
C12orf56, C12orf57, C12orf60, C12orf75, C12orf75-AS1, C12orf76, C13orf42, C13orf46, C14orf119, C14orf132, C14orf180, C14orf39, C14orf93, C15orf40, C15orf61, C15orf62, C16orf46, C16orf46-AS1, C16orf54, C16orf86, C16orf89, C16orf95, C16orf95-DT, C16orf96, C17orf100,
C17orf107, C17orf113, C17orf114, C17orf47, C17orf58, C17orf67, C17orf75, C17orf78, C18orf32, C18orf54, C18orf63, C19orf12, C19orf18, C19orf25, C19orf33, C19orf38, C19orf44, C19orf47, C19orf48P, C19orf53, C19orf67, C19orf73, C19orf81, C19orf84, C1D,
C1DP5, C1GALT1, C1GALT1C1, C1GALT1C1L, C1GALT1P3, C1orf105, C1orf115, C1orf116, C1orf122, C1orf146, C1orf159, C1orf162, C1orf167, C1orf167-AS1, C1orf174, C1orf185, C1orf198, C1orf21, C1orf21-DT, C1orf210, C1orf216, C1orf220, C1orf226, C1orf232, C1orf35,
C1orf50, C1orf52, C1orf53, C1orf54, C1orf56, C1orf74, C1orf87, C1orf94, C1QA, C1QB, C1QBP, C1QC, C1QL1, C1QL2, C1QL3, C1QL4, C1QTNF1, C1QTNF1-AS1, C1QTNF12, C1QTNF3, C1QTNF4, C1QTNF5, C1QTNF6, C1QTNF9, C1QTNF9B,
C1R, C1RL, C1RL-AS1, C1S, C2, C2-AS1, C20orf141, C20orf144, C20orf173, C20orf203, C20orf204, C20orf96, C21orf58, C21orf91, C22orf15, C22orf23, C22orf31, C22orf39, C22orf42, C22orf46P, C2CD2, C2CD2L, C2CD3, C2CD4A, C2CD4B,
C2CD4C, C2CD4D, C2CD5, C2orf15, C2orf42, C2orf48, C2orf68, C2orf69, C2orf69P4, C2orf72, C2orf76, C2orf78, C2orf92, C3, C3orf18, C3orf22, C3orf36, C3orf38, C3orf49, C3orf52, C3orf62, C3orf70, C3orf80, C3orf85, C3orf86P,
C3P1, C4A, C4B, C4BPA, C4BPB, C4orf33, C4orf36, C4orf46, C4orf51, C4orf54, C5, C5AR1, C5AR2, C5orf15, C5orf22, C5orf24, C5orf34, C5orf46, C5orf47, C5orf52, C5orf58, C5orf63, C6orf120, C6orf132, C6orf136,
C6orf141, C6orf15, C6orf163, C6orf47, C6orf52, C6orf58, C6orf62, C6orf89, C7, C7orf25, C7orf57, C7orf78, C8B, C8G, C8orf17, C8orf33, C8orf34, C8orf34-AS1, C8orf44, C8orf48, C8orf49, C8orf58, C8orf74, C8orf76, C8orf82,
C8orf88, C8orf90, C9, C9orf152, C9orf153, C9orf163, C9orf40, C9orf43, C9orf47, C9orf50, C9orf72, C9orf78, C9orf85, CA1, CA10, CA11, CA12, CA13, CA14, CA2, CA3, CA4, CA5A, CA5B, CA5BP1,
CA7, CA8, CA9, CAAP1, CAB39, CAB39L, CAB39P1, CABCOCO1, CABIN1, CABLES1, CABLES2, CABP1, CABP1-DT, CABP2, CABP4, CABP5, CABP7, CABP7-DT, CABYR, CACFD1, CACHD1, CACNA1A, CACNA1B, CACNA1B-AS2, CACNA1C-AS4,
CACNA1D, CACNA1E, CACNA1F, CACNA1G, CACNA1G-AS1, CACNA1H, CACNA1I, CACNA1S, CACNA2D1, CACNA2D2, CACNA2D3, CACNA2D4, CACNB1, CACNB2, CACNB3, CACNB4, CACNG1, CACNG2, CACNG4, CACNG5, CACNG6, CACNG7, CACNG8, CACTIN, CACTIN-AS1,
CACUL1, CACYBP, CACYBPP3, CAD, CADM1, CADM2, CADM3, CADM4, CADPS, CADPS2, CAGE1, CALB1, CALB2, CALCA, CALCB, CALCOCO1, CALCOCO2, CALCP, CALCR, CALD1, CALHM1, CALHM2, CALHM3, CALHM4, CALHM5,
CALHM6, CALM1, CALM2, CALM2P4, CALM3, CALML3, CALML4, CALML5, CALML6, CALN1, CALR, CALR3, CALU, CAMK1, CAMK1D, CAMK1G, CAMK2A, CAMK2B, CAMK2D, CAMK2G, CAMK2N1, CAMK2N2, CAMK4, CAMKK1, CAMKK2,
CAMKMT, CAMKV, CAMLG, CAMP, CAMSAP1, CAMSAP2, CAMSAP3, CAMTA1, CAMTA1-AS3, CAMTA2, CAND1, CAND2, CANT1, CANX, CAP1, CAP1P2, CAP2, CAPG, CAPN1, CAPN1-AS1, CAPN10, CAPN10-DT, CAPN11, CAPN12, CAPN13,
CAPN14, CAPN15, CAPN2, CAPN3, CAPN5, CAPN7, CAPN8, CAPN9, CAPN9-AS1, CAPNS1, CAPRIN1, CAPRIN2, CAPS, CAPS2, CAPZA1, CAPZA1P3, CAPZA2, CAPZB, CARD10, CARD11, CARD11-AS1, CARD14, CARD19, CARD6, CARD8,
CARD8-AS1, CARD9, CARF, CARHSP1, CARHSP1-DT, CARM1, CARMIL1, CARMIL2, CARMIL2P1, CARMIL3, CARNMT1, CARNS1, CARS1, CARS1-AS1, CARS1P2, CARS2, CARTPT, CASC11, CASC2, CASC3, CASC9, CASD1, CASK, CASKIN1, CASKIN2,
CASP1, CASP10, CASP14, CASP2, CASP3, CASP4, CASP4LP, CASP5, CASP6, CASP7, CASP8, CASP8AP2, CASP9, CASQ1, CASR, CASS4, CAST, CASTOR1, CASTOR2, CASTOR3P, CASZ1, CAT, CATIP, CATIP-AS1, CATSPER1,
CATSPER2, CATSPER2P1, CATSPER2P2, CATSPER3, CATSPERB, CATSPERD, CATSPERE, CATSPERG, CATSPERH, CATSPERQ, CATSPERT, CATSPERZ, CAV1, CAV2, CAV2-DT, CAV3, CAVIN2, CAVIN3, CBARP, CBFA2T2, CBFA2T3, CBFB, CBL, CBLB, CBLC,
CBLL1, CBLL1-AS1, CBLL2, CBLN1, CBLN2, CBLN3, CBR1, CBR3, CBR3-AS1, CBR4, CBX1, CBX2, CBX3, CBX3P10, CBX3P2, CBX4, CBX5, CBX6, CBX7, CBX8, CBY1, CC2D1A, CC2D1B, CC2D2A, CC2D2B,
CCAR1, CCAR2, CCBE1, CCDC102A, CCDC102B, CCDC106, CCDC107, CCDC110, CCDC112, CCDC116, CCDC117, CCDC12, CCDC120, CCDC121, CCDC122, CCDC124, CCDC125, CCDC126, CCDC127, CCDC13, CCDC13-AS1, CCDC13-AS2, CCDC134, CCDC136, CCDC137,
CCDC137P1, CCDC138, CCDC14, CCDC141, CCDC142, CCDC144A, CCDC144CP, CCDC144NL, CCDC146, CCDC148, CCDC149, CCDC15, CCDC150, CCDC150P1, CCDC152, CCDC154, CCDC157, CCDC158, CCDC159, CCDC160, CCDC162P, CCDC163, CCDC166, CCDC167, CCDC169,
CCDC169-SOHLH2, CCDC17, CCDC171, CCDC174, CCDC175, CCDC177, CCDC178, CCDC18, CCDC180, CCDC181, CCDC182, CCDC183, CCDC183-AS1, CCDC184, CCDC185, CCDC186, CCDC188, CCDC190, CCDC191, CCDC192, CCDC194, CCDC200, CCDC22, CCDC24, CCDC25,
CCDC27, CCDC28A, CCDC28A-AS1, CCDC28B, CCDC3, CCDC30, CCDC32, CCDC33, CCDC33-AS1, CCDC34, CCDC34P1, CCDC38, CCDC39-AS1, CCDC40, CCDC42, CCDC43, CCDC47, CCDC50, CCDC51, CCDC57, CCDC59, CCDC6, CCDC60, CCDC61, CCDC62,
CCDC63, CCDC66, CCDC68, CCDC69, CCDC7, CCDC71, CCDC71L, CCDC74A, CCDC74B, CCDC74BP1, CCDC77, CCDC78, CCDC8, CCDC80, CCDC81, CCDC82, CCDC83, CCDC85A, CCDC85B, CCDC85C, CCDC86, CCDC86-AS1, CCDC86P2, CCDC87, CCDC88A,
CCDC88B, CCDC88C, CCDC88C-DT, CCDC89, CCDC9, CCDC90B, CCDC91, CCDC92, CCDC92B, CCDC93, CCDC97, CCDC9B, CCER1, CCER2, CCHCR1, CCIN, CCK, CCKBR, CCL13, CCL15, CCL16, CCL17, CCL19, CCL2, CCL20,
CCL21, CCL22, CCL26, CCL28, CCL3L3, CCL5-AS1, CCM2, CCM2L, CCN1, CCN2, CCN3, CCN4, CCN5, CCNA1, CCNA2, CCNB1, CCNB1IP1, CCNB2, CCNB2P1, CCNB3, CCNB3P1, CCNC, CCND1, CCND2, CCND2-AS1,
CCND3, CCND3P1, CCNDBP1, CCNE1, CCNE2, CCNF, CCNG1, CCNG2, CCNH, CCNI, CCNI2, CCNJ, CCNJL, CCNK, CCNL1, CCNL2, CCNO, CCNO-DT, CCNP, CCNQ, CCNT1, CCNT2, CCNY, CCNYL1, CCNYL2,
CCNYL6, CCNYL7, CCP110, CCPG1, CCR1, CCR10, CCR3, CCR4, CCR5, CCR5AS, CCR9, CCRL2, CCS, CCSAP, CCSER1, CCSER2, CCT2, CCT3, CCT4, CCT5, CCT6A, CCT6B, CCT6P1, CCT6P2, CCT6P3,
CCT7, CCT7P2, CCT8, CCT8P1, CCZ1, CCZ1B, CCZ1P1, CD101, CD101-AS1, CD109, CD109-AS1, CD151, CD160, CD163, CD163L1, CD164, CD164L2, CD177, CD180, CD19, CD1D, CD1E, CD200, CD22, CD226,
CD24, CD244, CD247, CD27-AS1, CD274, CD276, CD28, CD2AP, CD2BP2, CD300A, CD300C, CD300E, CD300LD, CD300LF, CD300LG, CD302, CD320, CD33, CD34, CD36, CD37, CD3D, CD3G, CD4, CD40,
CD44, CD44-DT, CD46, CD46P1, CD47, CD48, CD5, CD52, CD55, CD58, CD59, CD6, CD63, CD63-AS1, CD68, CD70, CD72, CD74, CD79A, CD79B, CD80, CD81, CD81-AS1, CD82, CD82-AS1,
CD83, CD83P1, CD84, CD8A, CD8B2, CD9, CD96, CD99, CD99L2, CD99P1, CDA, CDADC1, CDAN1, CDC123, CDC14A, CDC14B, CDC16, CDC20, CDC20-DT, CDC20B, CDC20P1, CDC23, CDC25A, CDC25B, CDC25C,
CDC26, CDC27, CDC34, CDC37, CDC37L1, CDC37L1-DT, CDC40, CDC42, CDC42BPA, CDC42BPB, CDC42BPG, CDC42EP1, CDC42EP2, CDC42EP3, CDC42EP4, CDC42EP5, CDC42P1, CDC42SE1, CDC42SE2, CDC45, CDC50A, CDC50B, CDC5L, CDC6, CDC7,
CDC73, CDCA2, CDCA3, CDCA4, CDCA4P1, CDCA5, CDCA7, CDCA7L, CDCA7P1, CDCA7P2, CDCA8, CDCP1, CDCP2, CDH1, CDH10, CDH11, CDH12, CDH13, CDH13-AS2, CDH15, CDH16, CDH17, CDH18, CDH18-AS1, CDH2,
CDH2-AS1, CDH20, CDH22, CDH23, CDH23-AS1, CDH24, CDH26, CDH3, CDH3-AS1, CDH4, CDH4-AS1, CDH4-AS2, CDH5, CDH6, CDH7, CDH8, CDH9, CDHR1, CDHR2, CDHR3, CDHR4, CDHR5, CDIN1, CDIP1, CDIPT,
CDIPTOSP, CDK1, CDK10, CDK11A, CDK11B, CDK12, CDK13, CDK14, CDK15, CDK16, CDK17, CDK18, CDK19, CDK2, CDK20, CDK2AP1, CDK2AP2, CDK3, CDK4, CDK5, CDK5P1, CDK5R1, CDK5R2, CDK5RAP1, CDK5RAP2,
CDK5RAP3, CDK5RAP3P1, CDK6, CDK6-AS1, CDK7, CDK8, CDK9, CDKAL1, CDKL1, CDKL2, CDKL3, CDKL4, CDKL5, CDKN1A, CDKN1B, CDKN1C, CDKN2A, CDKN2AIP, CDKN2B, CDKN2B-AS1, CDKN2C, CDKN2D, CDKN3, CDNF, CDO1,
CDON, CDONP1, CDPF1, CDR2, CDR2-DT, CDR2L, CDRT15L2, CDRT15P3, CDS1, CDS2, CDSN, CDT1, CDV3, CDX1, CDX2, CDYL, CDYL-AS1, CDYL2, CEACAM1, CEACAM16, CEACAM16-AS1, CEACAM18, CEACAM19, CEACAM20, CEACAM21,
CEACAM22P, CEACAM3, CEACAM4, CEACAM6, CEACAM7, CEACAM8, CEACAMP1, CEACAMP10, CEBPA, CEBPA-DT, CEBPB, CEBPB-AS1, CEBPD, CEBPE, CEBPG, CEBPZ, CEBPZOS, CECR2, CECR3, CEL, CELA1, CELA2A, CELA2B, CELA3A, CELA3B,
CELF1, CELF2, CELF2-AS2, CELF3, CELF4, CELF5, CELF6, CELP, CELSR1, CELSR2, CELSR3, CEMIP, CEMIP2, CEMP1, CENATAC, CEND1, CENPA, CENPB, CENPBD1P, CENPC, CENPCP1, CENPE, CENPF, CENPH, CENPI,
CENPK, CENPL, CENPM, CENPN, CENPO, CENPP, CENPPP1, CENPQ, CENPS, CENPS-CORT, CENPT, CENPU, CENPV, CENPW, CENPX, CEP104, CEP112, CEP120, CEP126, CEP128, CEP131, CEP135, CEP15, CEP152, CEP162,
CEP164, CEP164P1, CEP170, CEP170B, CEP19, CEP192, CEP192P1, CEP20, CEP250, CEP290, CEP295, CEP295NL, CEP350, CEP41, CEP43, CEP44, CEP55, CEP57, CEP57L1, CEP63, CEP68, CEP70, CEP72, CEP76, CEP78,
CEP83, CEP83-DT, CEP85, CEP85L, CEP89, CEP95, CEP97, CEPT1, CERCAM, CERK, CERKL, CEROX1, CERS1, CERS2, CERS3, CERS4, CERS5, CERS6, CERT1, CES1, CES2, CES3, CES4A, CETN1, CETN2,
CETN3, CETN3-AS1, CETP, CFAP100, CFAP100-DT, CFAP119, CFAP144, CFAP157, CFAP161, CFAP184, CFAP184-OT1, CFAP20, CFAP206, CFAP20DC, CFAP210, CFAP221, CFAP251, CFAP263, CFAP276, CFAP298, CFAP298-TCP10L, CFAP299, CFAP300, CFAP36, CFAP410,
CFAP418, CFAP418-AS1, CFAP43, CFAP44, CFAP45, CFAP46, CFAP47, CFAP52, CFAP53, CFAP54, CFAP57, CFAP58, CFAP58-DT, CFAP61, CFAP65, CFAP65-AS1, CFAP68, CFAP69, CFAP69P1, CFAP70, CFAP73, CFAP74, CFAP77, CFAP90, CFAP91,
CFAP92, CFAP95, CFAP95-DT, CFAP96, CFAP97, CFAP97D2, CFAP99, CFB, CFD, CFDP1, CFH, CFHR1, CFHR2, CFI, CFL1, CFL1P1, CFL2, CFLAR, CFLAR-AS1, CFP, CFTR, CFTR-AS2, CGAS, CGB1, CGB2,
CGB3, CGB7, CGGBP1, CGN, CGNL1, CGREF1, CGRRF1, CH25H, CHAC1, CHAC2, CHAD, CHADL, CHAF1A, CHAF1B, CHAMP1, CHCHD1, CHCHD10, CHCHD2, CHCHD2P1, CHCHD2P11, CHCHD2P5, CHCHD3, CHCHD4, CHCHD4P1, CHCHD5,
CHCHD6, CHCHD7, CHCT1, CHD1, CHD1L, CHD2, CHD3, CHD4, CHD5, CHD6, CHD7, CHD8, CHD9, CHD9NB, CHDH, CHEK1, CHEK2, CHEK2P2, CHERP, CHFR, CHGA, CHGB, CHI3L1, CHI3L2, CHIC1,
CHIC2, CHID1, CHILL1, CHIT1, CHKA, CHKB, CHKB-CPT1B, CHKB-DT, CHL1, CHLSN, CHM, CHML, CHMP1A, CHMP1B, CHMP1B2P, CHMP2A, CHMP2B, CHMP3, CHMP4A, CHMP4B, CHMP4C, CHMP5, CHMP6, CHMP7, CHN1,
CHN2, CHODL, CHORDC1, CHP1, CHPF, CHPF2, CHPT1, CHRAC1, CHRD, CHRDL1, CHRDL2, CHRM1, CHRM1-AS1, CHRM3, CHRM3-AS1, CHRM3-AS2, CHRM4, CHRM5, CHRNA1, CHRNA10, CHRNA2, CHRNA3, CHRNA4, CHRNA5, CHRNA6,
CHRNA7, CHRNA9, CHRNB1, CHRNB2, CHRNB4, CHRND, CHRNE, CHROMR, CHST1, CHST10, CHST11, CHST12, CHST13, CHST14, CHST15, CHST2, CHST3, CHST5, CHST6, CHST7, CHST8, CHST9, CHSY1, CHSY3, CHTF18,
CHTF8, CHTOP, CHUK, CHURC1, CHURC1-FNTB, CIAO1, CIAO2A, CIAO2B, CIAO3, CIAPIN1, CIART, CIB1, CIB2, CIB3, CIB4, CIBAR1, CIBAR1-DT, CIBAR1P2, CIBAR2, CIC, CICP28, CIDEA, CIDEB, CIDEC, CIDECP1,
CIDECP2, CIITA, CILK1, CILP, CILP2, CIMAP1A, CIMAP1B, CIMAP1C, CIMAP1D, CIMAP2, CIMAP3, CIMIP1, CIMIP2A, CIMIP2B, CIMIP2C, CIMIP4, CIMIP5, CIMIP6, CINP, CIP2A, CIPC, CIR1P1, CIR1P3, CIRBP, CIROZ,
CIRSR, CISD1, CISD2, CISD3, CISH, CISTR, CIT, CITED1, CITED2, CITED4, CIZ1, CKAP2, CKAP2-DT, CKAP2L, CKAP2LP1, CKAP4, CKAP5, CKB, CKLF, CKLF-CMTM1, CKM, CKMT2, CKMT2-AS1, CKS1B, CKS2,
CLASP1, CLASP2, CLASRP, CLBA1, CLC, CLCA2, CLCA4, CLCA4-AS1, CLCC1, CLCF1, CLCN1, CLCN2, CLCN3, CLCN4, CLCN5, CLCN6, CLCN7, CLCNKA, CLCNKB, CLDN1, CLDN10, CLDN10-AS1, CLDN11, CLDN12, CLDN14,
CLDN14-AS1, CLDN15, CLDN16, CLDN18, CLDN19, CLDN2, CLDN22, CLDN23, CLDN25, CLDN3, CLDN34, CLDN4, CLDN5, CLDN6, CLDN7, CLDN8, CLDN9, CLDND1, CLDND1-AS1, CLDND2, CLEC14A, CLEC16A, CLEC17A, CLEC18B, CLEC18C,
CLEC19A, CLEC1A, CLEC2A, CLEC2D, CLEC2L, CLEC3A, CLEC3B, CLEC4C, CLEC4D, CLEC4E, CLEC4G, CLEC4OP, CLEC9A, CLECL1P, CLGN, CLHC1, CLIC1, CLIC3, CLIC4, CLIC5, CLIC6, CLINT1, CLIP1, CLIP2, CLIP3,
CLIP4, CLK1, CLK2, CLK3, CLK4, CLMAT3, CLMB, CLMN, CLMP, CLN3, CLN5, CLN6, CLN8, CLN8-AS1, CLNK, CLNS1A, CLOCK, CLP1, CLPB, CLPP, CLPS, CLPSL1, CLPSL2, CLPTM1, CLPTM1L,
CLPX, CLSPN, CLSPN-AS1, CLSTN1, CLSTN2, CLSTN3, CLTA, CLTB, CLTC, CLTCL1, CLTRN, CLU, CLUH, CLUHP3, CLUL1, CLVS2, CLXN, CLYBL, CMAHP, CMARR, CMAS, CMBL, CMC1, CMC2, CMC4,
CMIP, CMKLR1, CMKLR2, CMPK1, CMPK1P2, CMPK2, CMTM1, CMTM2, CMTM3, CMTM4, CMTM5, CMTM6, CMTM7, CMTM8, CMTR1, CMTR2, CMYA5, CNBD1, CNBD2, CNBP, CNDP1, CNDP2, CNEP1R1, CNEP1R1P1, CNFN,
CNGA1, CNGA3, CNGA4, CNGB1, CNIH1, CNIH2, CNIH3, CNIH3-AS2, CNIH4, CNKSR1, CNKSR2, CNKSR3, CNMD, CNN1, CNN2, CNN3, CNNM1, CNNM2, CNNM3, CNNM4, CNOT1, CNOT10, CNOT10-AS1, CNOT11, CNOT12,
CNOT2, CNOT3, CNOT4, CNOT6, CNOT6L, CNOT7, CNOT8, CNOT9, CNP, CNPPD1, CNPY1, CNPY2, CNPY3, CNPY4, CNR1, CNR2, CNRIP1, CNST, CNTD1, CNTFR, CNTFR-AS1, CNTLN, CNTN1, CNTN2, CNTN4,
CNTN5, CNTNAP2, CNTNAP3, CNTNAP3B, CNTNAP4, CNTNAP5, CNTNAP5-DT, CNTRL, CNTROB, COA1, COA3, COA4, COA5, COA6, COA6-AS1, COA7, COA8, COASY, COBL, COBLL1, COBLP1, COCH, COG1, COG2, COG3,
COG4, COG5, COG6, COG7, COG8, COIL, COL11A1, COL11A2, COL12A1, COL13A1, COL14A1, COL15A1, COL16A1, COL17A1, COL18A1, COL18A1-AS1, COL18A1-AS2, COL19A1, COL1A1, COL1A2, COL20A1, COL21A1, COL22A1, COL23A1, COL24A1,
COL25A1, COL25A1-DT, COL26A1, COL27A1, COL28A1, COL2A1, COL4A1, COL4A2, COL4A2-AS1, COL4A2-AS2, COL4A3, COL4A4, COL4A5, COL4A6, COL5A1, COL5A3, COL6A1, COL6A2, COL6A3, COL6A4P1, COL7A1, COL8A1, COL8A2, COL9A1, COL9A2,
COL9A3, COLCA1, COLEC10, COLEC11, COLEC12, COLGALT1, COLGALT2, COLQ, COMMD1, COMMD10, COMMD2, COMMD3, COMMD3-BMI1, COMMD4, COMMD5, COMMD5P1, COMMD6, COMMD6P1, COMMD7, COMMD8, COMMD9, COMP, COMT, COMTD1, COP1,
COP1P1, COPA, COPB1, COPB2, COPB2-DT, COPE, COPG1, COPG2, COPRS, COPS2, COPS3, COPS4, COPS5, COPS5P2, COPS6, COPS7A, COPS7B, COPS8, COPS8-DT, COPS8P3, COPS9, COPZ1, COPZ2, COQ10A, COQ10B,
COQ2, COQ3, COQ4, COQ5, COQ6, COQ7, COQ7-DT, COQ8A, COQ8B, COQ9, CORIN, CORO1A, CORO1B, CORO1C, CORO2A, CORO2B, CORO6, CORO7, CORO7-PAM16, CORT, COSMOC, COTL1, COX10, COX10-DT, COX11,
COX14, COX15, COX16, COX17, COX18, COX19, COX20, COX4I1, COX4I2, COX5A, COX5B, COX5BP2, COX6A1, COX6A1P4, COX6A2, COX6B1, COX6B1P6, COX6B2, COX6C, COX6CP12, COX6CP13, COX6CP14, COX6CP18, COX6CP5, COX6CP7,
COX7A1, COX7A2, COX7A2L, COX7B, COX7C, COX7CP3, COX8A, COX8CP1, COXFA4, COXFA4L2, COXFA4L3, COXFA4P3, CP, CPA1, CPA2, CPA4, CPA5, CPAMD8, CPAMD8P1, CPAP, CPB1, CPB2, CPB2-AS1, CPD, CPDP1,
CPE, CPEB1, CPEB1-AS1, CPEB2, CPEB2-DT, CPEB3, CPEB4, CPED1, CPLANE1, CPLANE2, CPLX1, CPLX2, CPLX3, CPM, CPN1, CPN2, CPNE1, CPNE2, CPNE3, CPNE4, CPNE5, CPNE6, CPNE7, CPNE8, CPNE9,
CPOX, CPPED1, CPQ, CPSF1, CPSF2, CPSF3, CPSF4, CPSF4L, CPSF6, CPSF7, CPT1A, CPT1B, CPT1C, CPT2, CPTP, CPVL, CPVL-AS1, CPXCR1, CPXM1, CPXM2, CPZ, CR1, CR1L, CR2, CR392039.4,
CR559946.1, CR559946.2, CR936218.2, CRABP1, CRABP2, CRACD, CRACDL, CRACR2A, CRACR2B, CRADD, CRAMP1, CRAT, CRAT37, CRB1, CRB2, CRB3, CRB3P1, CRBN, CRCP, CRCT1, CREB1, CREB3, CREB3L1, CREB3L2, CREB3L2-AS1,
CREB3L3, CREB3L4, CREB5, CREBBP, CREBL2, CREBRF, CREBZF, CREG1, CREG2, CRELD1, CRELD2, CREM, CRHBP, CRHR1, CRHR2, CRIM1, CRIM1-DT, CRIP1, CRIP1P1, CRIP2, CRIP3, CRIPT, CRIPTO, CRISP1, CRISP2,
CRISP3, CRISPLD1, CRISPLD2, CRK, CRKL, CRLF1, CRLF2, CRLF3, CRLS1, CRMP1, CRNKL1, CRNN, CROCC, CROCC2, CROCCP2, CROCCP3, CROT, CRP, CRPPA, CRPPA-AS1, CRTAC1, CRTAP, CRTC1, CRTC1P1, CRTC2,
CRTC3, CRTC3-AS1, CRX, CRY1, CRY2, CRYAB, CRYBA1, CRYBA2, CRYBB1, CRYBB2, CRYBB2P1, CRYBB3, CRYBG1, CRYBG2, CRYBG3, CRYGC, CRYGEP, CRYGN, CRYGS, CRYL1, CRYM, CRYZ, CRYZL1, CRYZL2P, CRYZL2P-SEC16B,
CS, CSAD, CSAG1, CSAG4, CSDC2, CSDE1, CSE1L, CSE1L-DT, CSF1, CSF1R, CSF2, CSF2RA, CSF2RB, CSF2RBP1, CSF3R, CSGALNACT1, CSGALNACT1-AS1, CSGALNACT2, CSGALNACT2-DT, CSH2, CSHL1, CSK, CSKMT, CSMD2, CSMD2-AS1,
CSMD3, CSNK1A1, CSNK1A1P1, CSNK1D, CSNK1E, CSNK1G1, CSNK1G2, CSNK1G3, CSNK2A1, CSNK2A2, CSNK2B, CSPG4, CSPG4P13, CSPG5, CSPP1, CSRNP1, CSRNP2, CSRP1, CSRP1-AS1, CSRP2, CSRP3, CST11, CST12P, CST3, CST6,
CST8, CST9, CSTA, CSTB, CSTBP1, CSTF1, CSTF2, CSTF2T, CSTF3, CSTF3-DT, CSTPP1, CT45A10, CT47C1, CT55, CT62, CT66, CT69, CT70, CT75, CT83, CTAG2, CTAGE1, CTAGE10P, CTAGE11P, CTAGE12P,
CTAGE13P, CTAGE14P, CTAGE16P, CTAGE3P, CTAGE7P, CTB-1I21.1, CTB-30L5.1, CTBP1, CTBP1-AS, CTBP1-DT, CTBP2, CTBP2P7, CTBS, CTC1, CTCF, CTCFL, CTDNEP1, CTDP1, CTDP1-DT, CTDSP1, CTDSP2, CTDSPL, CTDSPL2, CTF1, CTF2P,
CTH, CTHRC1, CTIF, CTNNA1, CTNNA1-AS1, CTNNA2, CTNNA3, CTNNAL1, CTNNB1, CTNNBIP1, CTNNBL1, CTNND1, CTNND2, CTNS, CTPS1, CTPS2, CTR9, CTRB1, CTRB2, CTRC, CTRL, CTSA, CTSB, CTSBP1, CTSC,
CTSD, CTSE, CTSF, CTSH, CTSL, CTSL3P, CTSLP6, CTSO, CTSS, CTSV, CTSW, CTSZ, CTTN, CTTNBP2, CTTNBP2NL, CTU1, CTU2, CTXN1, CTXN2, CTXND1, CU104787.1, CUEDC1, CUEDC2, CUL1, CUL2,
CUL3, CUL4A, CUL4B, CUL5, CUL7, CUL9, CUTA, CUTALP, CUTC, CUX1, CUX2, CUZD1, CWC15, CWC22, CWC25, CWC27, CWF19L1, CWF19L2, CWH43, CX3CL1, CX3CR1, CXADR, CXCL1, CXCL11, CXCL12,
CXCL14, CXCL16, CXCL17, CXCL2, CXCL3, CXCL6, CXCL8, CXCL9, CXCR2, CXCR3, CXCR4, CXCR6, CXorf38, CXorf49C, CXorf58, CXorf65, CXorf66, CXXC1, CXXC1P1, CXXC4, CXXC4-AS1, CXXC5, CXXC5-AS1, CYB561, CYB561A3,
CYB561D1, CYB561D2, CYB5A, CYB5B, CYB5D1, CYB5D2, CYB5R1, CYB5R2, CYB5R3, CYB5R4, CYB5R5, CYBA, CYBC1, CYBRD1, CYC1, CYCS, CYCSP5, CYCSP52, CYFIP1, CYFIP2, CYGB, CYKILR, CYLD, CYLD-AS1, CYMP,
CYMP-AS1, CYP11A1, CYP11B1, CYP11B2, CYP19A1, CYP1A1, CYP1B1, CYP1B1-AS1, CYP1D1P, CYP20A1, CYP21A1P, CYP21A2, CYP24A1, CYP26A1, CYP26B1, CYP26C1, CYP27A1, CYP27B1, CYP27C1, CYP2A7, CYP2A7P1, CYP2AB1P, CYP2B6, CYP2B7P, CYP2C23P,
CYP2D6, CYP2D8P, CYP2E1, CYP2F1, CYP2G1P, CYP2J2, CYP2R1, CYP2S1, CYP2T1P, CYP2T3P, CYP2U1, CYP2U1-AS1, CYP2W1, CYP39A1, CYP3A137P, CYP3A4, CYP3A43, CYP3A52P, CYP3A7, CYP3A7-CYP3A51P, CYP46A1, CYP4A11, CYP4A27P, CYP4B1, CYP4F11,
CYP4F12, CYP4F2, CYP4F22, CYP4F26P, CYP4F3, CYP4F35P, CYP4F36P, CYP4F8, CYP4V2, CYP4X1, CYP4Z2P, CYP51A1, CYP51A1-AS1, CYP7B1, CYP8B1, CYREN, CYRIA, CYRIB, CYS1, CYSRT1, CYSTM1, CYTH1, CYTH2, CYTH3, CYTH4,
CYTL1, CYYR1, CYYR1-AS1, CZIB, CZIB-DT, D2HGDH, DAAM1, DAAM2, DAB1, DAB2, DAB2IP, DACH1, DACH2, DACT1, DACT3, DACT3-AS1, DAD1, DAG1, DAGLA, DAGLB, DALRD3, DANCR, DAND5, DANT2, DAO,
DAOA, DAP, DAP-DT, DAP3, DAPK1, DAPK1-IT1, DAPK2, DAPK3, DAPL1, DAPP1, DARS1, DARS1-AS1, DARS2, DAW1, DAXX, DAZAP1, DAZAP2, DAZL, DBF4, DBF4B, DBH, DBH-AS1, DBI, DBIL5P, DBN1,
DBNDD1, DBNDD2, DBNL, DBP, DBR1, DBT, DBX1, DBX2, DCAF1, DCAF10, DCAF11, DCAF12, DCAF12L1, DCAF12L2, DCAF13, DCAF15, DCAF16, DCAF17, DCAF4, DCAF4L1, DCAF4L2, DCAF5, DCAF6, DCAF7, DCAF8,
DCAF8-DT, DCAKD, DCBLD1, DCBLD2, DCD, DCDC1, DCDC2, DCDC2B, DCDC2C, DCHS1, DCHS2, DCK, DCLK1, DCLK2, DCLK3, DCLRE1A, DCLRE1B, DCLRE1C, DCN, DCP1A, DCP1B, DCP2, DCPH1, DCPS, DCST1,
DCST1-AS1, DCST2, DCSTAMP, DCTD, DCTN1, DCTN2, DCTN3, DCTN4, DCTN5, DCTN6, DCTN6-DT, DCTPP1, DCUN1D1, DCUN1D2, DCUN1D3, DCUN1D4, DCUN1D5, DCXR, DCXR-DT, DDA1, DDAH1, DDAH2, DDB1, DDB2, DDC,
DDC-AS1, DDERMMAL, DDHD1, DDHD1-DT, DDHD2, DDI2, DDIAS, DDIT3, DDIT4, DDIT4-AS1, DDIT4L, DDIT4L-AS1, DDN, DDN-AS1, DDO, DDOST, DDR1, DDR2, DDRGK1, DDT, DDX1, DDX10, DDX10P2, DDX11, DDX11-AS1,
DDX11L10, DDX11L17, DDX11L2, DDX11L5, DDX17, DDX18, DDX18P3, DDX19A, DDX19A-DT, DDX19B, DDX20, DDX21, DDX23, DDX24, DDX25, DDX27, DDX28, DDX31, DDX39A, DDX39B, DDX39B-AS1, DDX3P2, DDX3X, DDX4, DDX41,
DDX42, DDX43, DDX43P3, DDX46, DDX47, DDX49, DDX5, DDX50, DDX51, DDX52, DDX53, DDX54, DDX55, DDX56, DDX59, DDX59-AS1, DDX6, DDX60, DDX60L, DEAF1, DECR1, DECR2, DEDD, DEDD2, DEF6,
DEF8, DEFB1, DEFB121, DEFB122, DEFB123, DEFB124, DEFB128, DEFB129, DEFB130C, DEFB133, DEFB136, DEGS1, DEGS2, DEK, DELE1, DELEC1, DEMA1, DENND10, DENND11, DENND1A, DENND1B, DENND1C, DENND2A, DENND2B, DENND2C,
DENND2D, DENND3, DENND3-AS1, DENND4A, DENND4B, DENND4C, DENND5A, DENND5B, DENND5B-AS1, DENND6A, DENND6A-DT, DENND6B, DENR, DEPDC1, DEPDC1-AS1, DEPDC1B, DEPDC4, DEPDC5, DEPDC7, DEPP1, DEPTOR, DERA, DERL1, DERL2, DERL3,
DES, DESI1, DESI2, DET1, DEUP1, DEXI, DFFA, DFFB, DFFBP1, DGAT1, DGAT2, DGAT2-DT, DGAT2L7P, DGCR11, DGCR2, DGCR5-1, DGCR6L, DGCR8, DGKA, DGKB, DGKD, DGKE, DGKG, DGKH, DGKI,
DGKK, DGKQ, DGKZ, DGLUCY, DGUOK, DGUOK-AS1, DHCR24, DHCR7, DHCR7-DT, DHDDS, DHDH, DHFR, DHFR2, DHH, DHH-AS1, DHODH, DHPS, DHRS1, DHRS11, DHRS12, DHRS13, DHRS2, DHRS3, DHRS4, DHRS4-AS1,
DHRS4L1, DHRS4L2, DHRS7, DHRS7B, DHRS7C, DHRS9, DHTKD1, DHX15, DHX16, DHX29, DHX30, DHX32, DHX33, DHX34, DHX35, DHX36, DHX37, DHX38, DHX40, DHX40P1, DHX57, DHX58, DHX8, DHX9, DIABLO,
DIAPH1, DIAPH1-AS1, DIAPH2, DIAPH2-AS1, DIAPH3, DIAPH3-AS1, DICER1, DICER1-AS1, DIDO1, DIMT1, DIO1, DIO2, DIO2-AS1, DIO3, DIO3OS, DIP2A, DIP2B, DIP2C, DIP2C-AS1, DIP2C-AS2, DIPK1A, DIPK1B, DIPK2A, DIPK2B, DIRAS1,
DIRAS2, DIRAS3, DIRC3, DIS3, DIS3L, DIS3L-AS1, DIS3L2, DISC1, DISC1-IT1, DISP1, DISP2, DISP3, DIXDC1, DKC1, DKFZP434A062, DKK1, DKK2, DKK2-AS2, DKK3, DKK4, DKKL1, DLAT, DLC1, DLD, DLEC1,
DLEC1P1, DLEU1-AS1, DLEU2, DLG1, DLG1-AS1, DLG2, DLG3, DLG3-AS1, DLG4, DLG5, DLGAP1, DLGAP1-AS6, DLGAP2, DLGAP3, DLGAP4, DLGAP4-AS1, DLGAP5, DLK1, DLK2, DLL1, DLL3, DLL4, DLST, DLX1, DLX2,
DLX2-DT, DLX3, DLX4, DLX5, DLX6, DMAC1, DMAC2, DMAC2L, DMAP1, DMBT1L1, DMBX1, DMC1, DMD, DMGDH, DMKN, DMP1-AS1, DMPK, DMRT1, DMRT2, DMRT3, DMRTA1, DMRTA2, DMRTB1, DMRTC2, DMTF1,
DMTF1-AS1, DMTN, DMWD, DMXL1, DMXL2, DNA2, DNAAF1, DNAAF10, DNAAF11, DNAAF19, DNAAF2, DNAAF3, DNAAF3-AS1, DNAAF4, DNAAF4-CCPG1, DNAAF5, DNAAF6, DNAAF8, DNAAF9, DNAH1, DNAH10, DNAH11, DNAH12, DNAH14, DNAH17,
DNAH2, DNAH3, DNAH5, DNAH6, DNAH7, DNAH8, DNAH9, DNAI1, DNAI2, DNAI3, DNAI4, DNAI7, DNAJA1, DNAJA2, DNAJA2-DT, DNAJA3, DNAJA4, DNAJA4-DT, DNAJB1, DNAJB11, DNAJB12, DNAJB13, DNAJB14, DNAJB1P2, DNAJB2,
DNAJB3, DNAJB4, DNAJB5, DNAJB5-DT, DNAJB6, DNAJB6P5, DNAJB6P8, DNAJB8, DNAJB8-AS1, DNAJB9, DNAJC1, DNAJC10, DNAJC11, DNAJC12, DNAJC13, DNAJC14, DNAJC15, DNAJC16, DNAJC17, DNAJC18, DNAJC19, DNAJC19P2, DNAJC2, DNAJC21, DNAJC22,
DNAJC24, DNAJC25, DNAJC25-GNG10, DNAJC27, DNAJC27-AS1, DNAJC28, DNAJC3, DNAJC3-DT, DNAJC30, DNAJC4, DNAJC5, DNAJC5B, DNAJC5G, DNAJC6, DNAJC7, DNAJC8, DNAJC9, DNAJC9-AS1, DNAL1, DNAL4, DNALI1, DNASE1, DNASE1L1, DNASE1L2, DNASE1L3,
DNASE2B, DND1, DNER, DNHD1, DNLZ, DNM1, DNM1L, DNM1P33, DNM1P46, DNM1P47, DNM2, DNM3, DNMBP, DNMBP-AS1, DNMT1, DNMT3A, DNMT3B, DNMT3L, DNPEP, DNPEP-AS1, DNPH1, DNTT, DNTTIP1, DNTTIP2, DOC2A,
DOC2B, DOCK1, DOCK10, DOCK11, DOCK11P1, DOCK2, DOCK3, DOCK4, DOCK5, DOCK6, DOCK7, DOCK7-DT, DOCK8, DOCK8-AS1, DOCK9, DOHH, DOK1, DOK2, DOK3, DOK4, DOK5, DOK6, DOK7, DOLK, DOLPP1,
DONSON, DONSONP1, DOP1A, DOP1B, DORIP1, DOT1L, DOT1L-AS1, DPAGT1, DPCD, DPEP1, DPEP3, DPF1, DPF2, DPF3, DPH1, DPH2, DPH3, DPH3P2, DPH5, DPH5-DT, DPH6, DPH6-DT, DPH7, DPM1, DPM2,
DPM3, DPP10, DPP10-AS1, DPP3, DPP4, DPP6, DPP7, DPP8, DPP9, DPPA2, DPPA3P6, DPPA3P8, DPPA4, DPPA5, DPRXP6, DPT, DPY19L1, DPY19L2, DPY19L2P1, DPY19L2P2, DPY19L2P3, DPY19L2P4, DPY19L2P5, DPY19L3, DPY19L3-DT,
DPY19L4, DPY19L4P2, DPY30, DPYD, DPYS, DPYSL2, DPYSL3, DPYSL4, DPYSL5, DQX1, DR1, DRAM1, DRAM2, DRAP1, DRAXIN, DRC1, DRC10, DRC11, DRC11L, DRC12, DRC2, DRC3, DRC4, DRC5, DRC7,
DRC8, DRC9, DRD1, DRD2, DRD4, DRD5, DRG1, DRG2, DRICH1, DROSHA, DSC2, DSC3, DSCAM, DSCAM-AS1, DSCAML1, DSCC1, DSCR4, DSCR8, DSCR9, DSE, DSEL, DSEL-AS1, DSG1-AS1, DSG2, DSN1
